Factor: Park7 (Parkinson disease (autosomal recessive, early onset) 7)
Species: Mus musculus
Database: ChIP-Atlas target genes
Method: ChIP-seq peaks within 1 kb of the transcription start site, averaged over public experiments; at most 1,000 genes are listed

Genes ranked by mean peak score (42):
Rps29, Naaa, Ilf2, Snx1, Npm2, Ciao2a, H4c8, Mettl14, Ctnna3, Sgo1, Mtmr7, Sacm1l, Fbxo31, Gsta13, Rnase4, Ang, Pdzph1, Or1e29, Kif1a, H2bc1, H2ac1, Crebzf, Bcl2l10, Polr3e, Pik3c2g,
Zfp820, Ddi2, Anapc15, Pdcd11, Mynn, Acp6, Pten, Ucp1, Erbb3, Cav1, Trp53, Nfe2l2, Nfe2, Socs1, Myc, Klf17, Lgmn
